CFD1 (Saccharomyces cerevisiae): relations recorded in curated interaction databases

CFD1 interacts with CCR4 (BioGRID) [PMID 29158339]; NAB2 (BioGRID) [PMID 19840948].
CFD1 is affected by tetra-mu3-sulfido-tetrairon (IntAct) [PMID 14681455, 17401378, 26195633].